Organism: Homo sapiens
Source: Harmonizome dataset COMPARTMENTS Curated Protein Localization Evidence Scores
Set type: cellular component
Association: protein-cellular component associations by integrating evidence from manual literature curation
Measurement: association by literature curation

Genes (37):
- TMED7 (transmembrane p24 trafficking protein 7)
- SEC24C (SEC24 homolog C, COPII component)
- SREBF1 (sterol regulatory element binding transcription factor 1)
- SEC13 (SEC13 homolog, nuclear pore and COPII component)
- TICAM2 (TIR domain containing adaptor molecule 2)
- SEC31A (SEC31 homolog A, COPII component)
- SEC24D (SEC24 homolog D, COPII component)
- VMA21 (vacuolar ATPase assembly factor VMA21)
- SREBF2 (sterol regulatory element binding transcription factor 2)
- SEC24A (SEC24 homolog A, COPII component)
- HLA-DRB5 (major histocompatibility complex, class II, DR beta 5)
- SEC24B (SEC24 homolog B, COPII component)
- HLA-DQB1 (major histocompatibility complex, class II, DQ beta 1)
- CD74 (CD74 molecule)
- HLA-DPB1 (major histocompatibility complex, class II, DP beta 1)
- SEC23A (SEC23 homolog A, COPII component)
- LMAN1 (lectin, mannose binding 1)
- HLA-DRA (major histocompatibility complex, class II, DR alpha)
- HLA-DRB4 (major histocompatibility complex, class II, DR beta 4)
- HLA-DRB1 (major histocompatibility complex, class II, DR beta 1)
- HLA-DRB3 (major histocompatibility complex, class II, DR beta 3)
- HLA-DQB3 (major histocompatibility complex, class II, DQ beta 3)
- HLA-DQB2 (major histocompatibility complex, class II, DQ beta 2)
- HLA-B (major histocompatibility complex, class I, B)
- HLA-A (major histocompatibility complex, class I, A)
- HLA-G (major histocompatibility complex, class I, G)
- HLA-F (major histocompatibility complex, class I, F)
- HLA-DQA1 (major histocompatibility complex, class II, DQ alpha 1)
- HLA-DQA2 (major histocompatibility complex, class II, DQ alpha 2)
- B2M (beta-2-microglobulin)
- HLA-C (major histocompatibility complex, class I, C)
- HLA-E (major histocompatibility complex, class I, E)
- SAR1B (secretion associated Ras related GTPase 1B)
- HLA-DPA1 (major histocompatibility complex, class II, DP alpha 1)
- MCFD2 (multiple coagulation factor deficiency 2, ER cargo receptor complex subunit)
- USO1 (USO1 vesicle transport factor)
- SEC23B (SEC23 homolog B, COPII component)

Gene set: er to golgi transport vesicle membrane
The lipid bilayer surrounding a vesicle transporting substances from the endoplasmic reticulum to the Golgi. (Gene Ontology, GO_0012507)
